Organism: Mus musculus
Source: miEAA, GO Annotations indirect mature

microRNAs (68):
- mmu-miR-3085-3p
- mmu-miR-3097-3p
- mmu-miR-1949
- mmu-miR-3104-3p
- mmu-miR-328-3p
- mmu-miR-30e-5p
- mmu-miR-706
- mmu-miR-1950
- mmu-miR-149-5p
- mmu-miR-301b-3p
- mmu-miR-505-3p
- mmu-miR-1896
- mmu-miR-532-5p
- mmu-miR-544-3p
- mmu-miR-339-5p
- mmu-miR-670-5p
- mmu-miR-125a-5p
- mmu-miR-875-5p
- mmu-miR-1199-5p
- mmu-miR-351-5p
- mmu-miR-3473c
- mmu-miR-126a-5p
- mmu-miR-717
- mmu-miR-3064-5p
- mmu-miR-19b-3p
- mmu-miR-10b-5p
- mmu-miR-186-5p
- mmu-miR-1943-5p
- mmu-miR-96-5p
- mmu-miR-883b-5p
- mmu-miR-28a-5p
- mmu-miR-1904
- mmu-miR-3089-5p
- mmu-let-7b-5p
- mmu-miR-669d-5p
- mmu-miR-10a-5p
- mmu-miR-125b-5p
- mmu-miR-669f-3p
- mmu-miR-362-5p
- mmu-miR-9-5p
- mmu-miR-34b-5p
- mmu-miR-509-5p
- mmu-miR-181a-5p
- mmu-miR-5119
- mmu-miR-297a-5p
- mmu-miR-182-5p
- mmu-miR-5135
- mmu-miR-124-3p
- mmu-miR-338-3p
- mmu-miR-511-5p
- mmu-miR-129-5p
- mmu-miR-758-3p
- mmu-miR-298-5p
- mmu-miR-190a-5p
- mmu-miR-1195
- mmu-miR-125b-1-3p
- mmu-miR-665-3p
- mmu-miR-324-3p
- mmu-miR-541-5p
- mmu-miR-7b-5p
- mmu-miR-136-5p
- mmu-miR-466f-3p
- mmu-miR-223-3p
- mmu-miR-3071-5p
- mmu-miR-425-5p
- mmu-miR-24-3p
- mmu-miR-15a-5p
- mmu-miR-709

microRNA set: catalytic step 2 spliceosome (GO:0071013)
